Gene set: regulation of phosphorus metabolic process
Species: Homo sapiens
Database: Harmonizome dataset GO Biological Process Annotations 2015
Description: Any process that modulates the frequency, rate or extent of the chemical reactions and pathways involving phosphorus or compounds containing phosphorus. (Gene Ontology, GO_0051174)
Link: http://amigo.geneontology.org/amigo/term/GO:0051174
Set type: biological process

Genes (1450):
LAT ATP6AP2 LTBR AMBRA1 FOXO1 PPEF2 CRKL RACK1 TPD52L1 BMP15 RAP1B ITGA6 PDPK1 AVP GPR37L1 ICAM1 CDA MAS1 ADAM9 GHRL NBR1 CCNB3 IMPACT CCN2 SLIT2
FGF18 JTB PPP1R42 DNAJB9 FGF9 IRS2 DDR2 SMG8 SRC PPP1R35 DYNAP WNT5A ADRB1 PER1 CLCF1 CDH2 RXFP2 AKT2 PLA2G2A CAMK2D RBPMS PPARGC1B MOS IGFBP4 EDEM1
CCKBR PALM MTNR1A PKMYT1 IRAK3 UBN1 ANG NRP1 RAPGEF3 ATP6V0D1 TGFBR2 APC CRH SPRED3 DAG1 ACADVL ULK4 TNFRSF10B MLLT1 HSPA2 CDKN1A F2RL1 CASP3 DUSP4 GRB2
VAPB AKAP12 CCNY PRR5 HSP90B1 HUS1 CACTIN NPTN FZD4 MAP2K1 GFRA2 CARD14 TFAP4 GTPBP4 ELP3 S100A12 CDK9 MAPK15 BMP4 SPRY4 PSAP RYK TPP1 YWHAG GRIK2
ANKLE2 NOD2 PPP1R27 TMEM132D PTPRJ HES1 RBM26 IFNA10 CCK RAPGEF2 APP ADCY6 TAAR5 IQGAP3 HRC ARRB2 PDK1 DAB2IP ALS2 PDK3 GLMN CACUL1 PLK1 IFNA6 HEXIM1
SPAG9 GATA1 IFNA7 GHRHR MAGI3 GNG3 AKAP6 BMP7 RGS4 PPP1R1A CRY2 INHBC CCDC88C BMPR1A MAPK14 CD4 MAP4K4 PRNP GSTP1 SOCS4 SCARB1 TAAR2 MAP4K1 DVL3 MARVELD3
ITGB1BP1 IL20 PIK3R6 PCDH11X CNKSR3 RSPO1 FGF20 KDELR3 STK38 SNF8 NPFFR2 CEP290 PTK6 FNIP1 SLC7A14 AIDA MAPK7 IFNL1 BLM MAP3K1 LATS2 CAV1 ME2 EDA2R ADCY7
HDAC3 PPP1R1C BAK1 MUL1 TLR4 EZH2 PRDX3 MYC EGLN1 MARK2 HES5 MAP3K15 TRIM5 PSEN2 MC5R MASTL MAPRE3 ITGA5 FIZ1 ZGPAT LEFTY2 IFNA2 TAB3 PROK2 SLC27A1
ARFGAP1 DUSP18 AKTIP GTF2H1 FGF21 ADCYAP1 MAP3K11 TSC1 ALK TLR6 FPR1 FGF23 DUSP16 IL2 LEFTY1 ATP6AP1 MAD2L2 MCM7 P2RY1 HTT IL22RA2 NPM1 UBB TRIB3 PAFAH1B1
ITGA1 CHRM5 UBASH3B URI1 PSEN1 DLD BMPR2 FZD7 UQCC2 DVL1 MMD PML ADAM8 CHP1 SLAMF8 RANBP9 ZP4 ARL6IP5 MAP3K2 AKAP5 RAMP1 APLP1 THPO CD2BP2 PIK3R2
DNAJC27 RNF41 PPARGC1A GPER1 LPAR3 MAP3K8 FGFR1 AHSG PIK3CG CD44 NLRP6 LPAR1 TNFRSF11A MC2R SHC1 PLCG1 GPLD1 FBH1 NGF S100A7 PID1 AMBP HAX1 ARFGEF3 TNFRSF1A
PRKAR2B ERN1 GDF1 DBNDD2 KRAS VEGFA OPRM1 ERCC6 PLA2G5 DUSP1 ARL2BP BMP8B DBF4B CNTF DIRAS2 TNFRSF4 PBK MAPKAPK2 EFNA1 CDC42 DUSP14 SASH1 NHERF4 PARK7 SH3RF1
DEPTOR DUSP2 CALCRL IL5 CLSPN PHIP YWHAE ADCY5 CDK5RAP1 ARHGEF2 CHRM3 VANGL2 SORBS3 NCKAP1L FGF4 NLRC5 LCK DLC1 BDKRB2 NKX3-1 MAPK8IP3 TAB2 AIF1 HFE LDLR
SQSTM1 P2RY11 AXIN1 PDP1 SMPD1 PLA2G1B LAMTOR1 NEURL1 DDIT3 SLC25A33 ADCY3 GDF9 IFNE PPP1R36 RAP2B BAX GDF11 SERPINB3 RAPGEF4 HTR4 CRHR1 SPRY2 PPP1R17 BMPER NTF3
PDIA5 KNDC1 CHI3L1 TLR3 C3 ACVR2A PDCD10 LRP6 PLPP3 UCHL1 EREG TNXB GH1 GHRH GAREM1 GRM2 DRD3 VTN GMFG EIF2S1 EPHA7 TAOK1 PPP4R4 CDK4 MAPK3
TP73 NEK1 JUN MAP3K7 CDK1 RHOH RARA MOB2 SENP2 SRPRB PIK3R3 HTR1B FRS2 PRPSAP1 NDRG4 BCL10 TRAF2 PPP1R1B IL31RA CCNC TGFB1 PAK1 MAP2K5 GBA1 LATS1
IFNA16 PRKAR1A MYOC PFN2 SAMSN1 RELN HGS AKT1 NPR3 KL TNFAIP3 ADCY8 CAMK1 ACKR3 PBLD CAV2 PARP16 ZP3 ELP4 CALR APLP2 CTF1 PPP2CA PDPR PROX1
TRIB2 CHP2 IL34 FARP1 ERRFI1 EIF2AK3 CREBL2 STK4 BRAF MAPK1 GDF3 CCNB2 PIN1 MAPK9 PFKFB1 FSHR AIPL1 TRAF7 BCAR3 SYK GNAI2 BMP2 PGAM1 PPP6R1 DIRAS3
BMP3 CSNK1D SPRED2 PDCD4 RAP1A RAD17 HTR2C MUC20 EGFR PPP1R15A MAP4K5 NOX1 STK3 CAPRIN2 PRKAR1B ELP1 FGFR4 CDKN3 C1QTNF2 NRG1 FOXA2 NCK1 MAGI2 ADORA2A DIXDC1
UBE2B ASNS INSR REN PLEK GALR1 CLIP3 FGF7 RNF149 GPR52 PREB EHD4 FAM20C ELANE ARR3 CKS2 INHBA TARDBP PILRB MIDN MUSK STK25 GUCA2B PRKAB2 CAMKK2
CCND3 SERP1 WFS1 FGFR3 SMG6 ERBB3 EXTL3 SOCS6 NR2F2 DLG1 DUSP5 PTHLH DSCAM GRXCR1 CD3E PDE2A EEF1A2 MVP HRH4 CDC6 PKIG NTRK1 TNIP1 AFAP1L2 KIDINS220
ANXA2 SEMA4D KCTD20 CDK2AP1 TAOK2 SH2D4A WNT7B MAPKAPK5 INPP5K PRKD1 VRK3 NTRK3 AGTR2 WEE2 DRD4 PSMD10 ADCY2 PXN IL18 HSPA5 P2RY13 TBC1D10C GPS1 EGF PPP1R16B
LRRN3 PRKACA RIPK1 INCA1 CHRM2 THY1 MC1R CCL5 ADCY4 KLB CRIPAK PTEN C5 SMYD3 GRM8 ABCA1 FZD8 FLT3 MAPKAPK3 LDLRAD4 TWIST1 CDCA2 PARD3 GPS2 DNAJA1
PTPA MAP3K10 SH3BP5 TATDN2 TREM2 IL13 DMTN PRKN CD300A SFRP2 FLCN IRAK2 BCCIP CCR2 FECH MTOR PTPN6 IFNW1 ITLN1 RAMP2 TRAF4 NOS3 XBP1 PTK2B CAMSAP3
AVPR2 DMD ZNF16 FZD10 GRM3 SDCBP PDCL3 COPS5 LTB4R2 FFAR4 C1QL4 HEXIM2 IGF2 STRAP P2RX7 CCL19 GCG GRM1 CNST WNK1 CKS1B SNX9 ARRB1 DUSP21 CTDSP1
SEC31A MIF MAPK8IP2 CSNK2B SMAD4 ERP29 CNPPD1 WWC1 PCIF1 CBLC CARD9 TMEM225 ADRA2C TNIK RRP1B MAP3K3 CCNH BDKRB1 CAMK2N1 VAV3 ABL1 KLHDC3 IL4 PTPN1 GHR
FNDC1 ADRA2A TIPRL MAP3K5 STRADB ABL2 DBNL SRPRA FLT4 PDGFRA CALCR CEBPA INHBB GPR65 FLT1 FABP4 CLU RAF1 IL1A WIPI1 CEMIP SPINK1 TTN HACD3 RGCC
BRD4 MAP3K9 CDKN1C EMP2 AKAP9 PDHX ZBED3 KDR CD80 NUAK1 TNFRSF10A DUSP8 FBXO7 TAOK3 DVL2 NOS1 PIK3CB INPP5J PDGFC TSC2 IGFBP3 SEMA4C CD109 CRK ADIPOQ
TERF2IP PAX6 APOC2 HIPK3 MAP3K6 PDHB DCTN1 ZBTB17 ADCYAP1R1 ZEB2 CDKN2A VIP PRR5L GADD45G RPS6KA5 CCNK PDGFA TRPT1 GPRC5B AKT1S1 ACVR2B MT3 CD74 CRLF1 FCER1A
ZNF622 SBK2 IL21 CCDC8 RBL2 DKK1 GLP1R FAF1 MYOCD TGFB2 ME1 GDF5 IGF1R YIF1A FZD5 LEP ARHGAP8 SNX6 FABP3 CCND1 RIPK2 TARBP2 CAP2 RARRES2 RPTOR
CDK7 PYCARD GUCA2A PKD2 PRKAR2A MBIP CAMP MEN1 CARTPT CXCL9 RPS6KA6 RCVRN ITGB1 TESC BIRC3 GPR37 CDC37 AKAP13 RPS27A RAD50 ZFYVE28 LRP8 DSTYK NBN ADD1
TEK TRIB1 FGR MLST8 TBX1 MYO1D ACVR1 CDC25A SFI1 PLCB1 RIPK3 IBTK PTPRC TGFA FGF13 STYX MID1 MET GALR3 CAB39 NOD1 AR CYSLTR2 STK40 CTDSPL
NTRK2 ALOX15 CDK5 DNAJC15 PMEPA1 CCNG1 GDF7 CHORDC1 CDKN2B PYDC1 PLA2G6 PKN1 MAP3K14 APOC1 NPY2R SYVN1 VAC14 HTR2B GSK3B GFPT1 PIK3R1 CDON RBL1 APOE CMYA5
RPS6KA4 CSRNP3 MC3R YWHAB CDK10 PLAUR HRG MMP9 INSM1 AGT ITGA2 LACRT BARD1 MRAP ADRA2B LAMTOR2 NSMF SERPINF2 PDK4 KLF4 LMTK3 PDK2 PPIL4 DUSP9 SORL1
CSF1 DRD5 PTPN2 MBTPS2 IL6R SPRED1 FBXW7 NCK2 ADORA3 DUSP6 CCR7 RAC1 BMP6 WNK3 TXN JAK2 NCOR1 PROK1 TAAR6 PFKFB2 MC4R S1PR2 MAVS TLN1 HDGF
NUP62 MMD2 C1QTNF1 ALOX12B ENPP1 VIPR2 GRB10 HERPUD1 TPX2 PROM2 MAP2K7 CDC25C XDH CARD10 PTPRR PTPN11 NOX4 MAP2K4 ID1 SMAD6 RICTOR UCN MDFI ATF4 CCL3
PRKCD FOXM1 NDUFS4 PRKCE IL15 DRD2 MRAP2 CCL21 ERBB4 SCIMP IFNB1 DOCK7 NRK SIRT1 VRK2 HIPK2 BMP5 GCNT2 MEF2C FNIP2 SSTR4 WNT9B GABBR1 PKIB COX11
MAP3K19 RGS14 IL12A LMNA FGF10 AJUBA ATP2B4 GRM4 VEGFC ANGPT1 PPP1R14B F2 LIF GREM1 MINK1 ADCY9 NOG PPP1R9B HPN TSPYL2 IGFBP1 PPP1R37 BAD FKBP15 RRAS
CCND2 SFN KITLG RIMBP2 FGFR2 HRH2 RUNDC3A IFNA8 DACT1 PAK2 TOM1L1 GUCA1B GCKR MACROH2A1 PPP1R14A MAPK8IP1 AVPI1 GIPR CAMK2N2 ELFN2 INHA LMO3 CUL7 ABCA7 KNL1
STK11 PIK3IP1 PSRC1 CCNA2 DDIT4 SOCS3 PRKACG PDE6G GUCA1C APIP IFT54 TWF1 ITGB3 C5AR1 CENPE PPM1E CD36 SOX2 MALT1 STIL GPR3 POU1F1 PPP6R3 MAP3K21 SMG5
ROS1 MAP4K2 ACR IL6ST PRKCA PPP2R5A SDC4 GRK1 NEK10 CD27 CAV3 CIMAP3 ITCH CEP43 CDKN1B RAP2C GDF6 GNAL SERTAD1 EPGN MLXIPL PDP2 CDKN2C CCNA1 ACVRL1
PRKAG1 PPP1R12A CTDSP2 CDK5RAP3 NIBAN1 GLIPR2 EDN3 NOS2 C5AR2 FER PRKRIP1 IL1B MAP3K4 DDX11 PRKCZ WNT1 CISH DIRAS1 ZFP91 GUCA1A IL26 ADRB2 PDE5A CCNT1 ATF6
BMP8A VLDLR OSM CD81 MECOM PIK3R5 FGF19 PPP1R7 FGF2 TSKS DUSP12 MST1R CSF1R TAB1 SLC11A1 IGF1 OXER1 DUSP26 ILK UNC119 PAQR3 IGBP1 PRKAG2 GALR2 NDRG2
MISO1 FZD2 SYNGAP1 WNT3A KIRREL2 IL23A ADM LRP4 ATG14 PLXNB2 EIF2AK1 PLCE1 SEMA7A TNF COPS8 MNAT1 CAP1 DAB1 FKBP14 TSG101 LCP2 BTBD10 NF2 PDHA1 GPR161
ACSL3 SPTBN4 SFRP5 HTR2A EPHA2 CXCR4 TRIM27 SOD1 CSPG4 PRKDC PRLR TMEM102 GNAQ DLAT HPX MAGED1 GPD1L TLR9 TGFB3 ACE CXCL11 ATP7A TIRAP CXCL8 GPATCH2
DNAJC10 MYADM PPP2R5B FGB ITSN1 SPDYA LPCAT1 GCK AREG IL24 PTH1R PDE4D WWTR1 DNAJB11 PPP2R3C SESN2 ANGPT4 LRRK1 TNFSF11 UBC TRAF6 DUSP22 IFNG SH3RF2 INHBE
SMG7 HERC5 DYNLL1 MAPK10 GRM7 NRG3 FLT3LG TIMP2 GPR87 MPHOSPH10 HSP90AB1 WNT11 CCL2 CXCL10 IL3 KIRREL1 ZNF675 CRIPTO PRKAA1 NPPC DUSP10 IL12B PPP1R26 DUSP19 ADRB3
WNK2 CCNYL1 EIF2AK2 VAV2 FGF1 IFNA5 RGS2 PDGFRB WNT16 IFNA21 SRCIN1 ARAF MAP3K12 RLN2 PKHD1 EDNRA OSTN CCNQ HSPB1 CALCA GDF10 CCNB1 CDC25B PKIA GPR183
PTGIR MOB1B ATP5IF1 IQGAP1 RAPGEF1 ADRA1B NHERF1 GADD45A GADD45B MARF1 EPHA4 BAG4 MBTPS1 ANKRD6 ITGB2 THBS4 PAK3 FGA GMFB EPO STRADA CCNL2 ADORA2B SFRP1 MADD
ERBB2 SOX9 IL1RN F2R FKBP1A OAZ3 MAP3K13 AXIN2 PINK1 BIRC7 SRPX2 CIB1 SOCS5 IFNA4 KISS1R UNC5CL CAVIN3 INS ELL APOA1 MAP2K2 TGFBR1 NRAS ADAM17 LHCGR
GPR21 PTH SNX25 DRD1 TBK1 ATXN1 PDGFB SPOCD1 SOCS1 ROPN1L RGS3 PELI2 KSR1 DLG2 RASGRP1 PPP1R2 CDK5R2 SOCS7 CHRNA3 BANK1 GSK3A TSHR PLCL2 GDF2 PTK2
CTNNB1 INSL3 PPP1R14C HYAL2 TENM1 LPAR2 PPIF SAA1 SMAD3 CNEP1R1 PF4 CXXC1 HGF FGG SYMPK ECT2 TNFRSF14 IL11 LRRK2 PPM1F HHEX NLRP12 CSF3 RABGEF1 CCNE2
ATXN7 DCC HTR1E MSTN TFF2 LYN EPHA8 DOK7 CSK PIK3CA CCNT2 UBA52 SPRY1 CCR1 SNCA HRH3 HRH1 CHRM1 CDKN2D MDFIC RALB DLG3 KIF14 PRKAB1 GDF15
NIFK GPR55 DUSP3 ACVR1B MAPK11 CCDC88A EFNA5 TNFSF15 ACSL1 IL23R ASH1L EDN1 PPP1R14D SHC2 NPNT TAAR8 PDE6H CCNL1 ABI1 NPR1 DDRGK1 CD24 KAT2B IRAK1 GUCY1A2
SPHK1 BCL2 IL6 DUSP15 RB1 ADARB1 WNT7A LRP5 LEMD2 ANKRD26 LAX1 TAF7 NF1 ZFYVE1 GAB1 BMP10 PRDX1 ATF3 TP53 DNAJC3 MICAL1 DAB2 ENG ISL1 LTF
ADAR SMAD7 IFNA17 FZD1 CDK5R1 CHRM4 GNAI3 IFNA14 PDGFD PLCL1 MYDGF HMGCR CSF2 SYTL2 GUCY1A1 TTK FKTN EDNRB CSRNP2 RB1CC1 TNK2 RAP2A NPRL2 TAAR1 SOCS2
CD40 OPRD1 GAS6 ANKRD54 THBS1 SSR1 ADORA1 ZCCHC9 IKBKG CDK12 GOSR2 ZMYND11 ELFN1 NODAL DAXX MAP3K20 PRKD2 MRE11 WDR81 KIT FGF16 ADCY1 CCNE1 GABBR2 FKBP1B
SLC25A23 PKD1 MAP2K3 PRKACB TADA3 STOML2 HRAS IFNK EPHB1 DUS2 CCN1 SIRT2 DUSP7 RANBP2 GNG7 NENF PDIA6 ADRA1A BDNF HYOU1 GRM5 IRS1 MAP2K6 EPHA1 PPP2R1A
